TP53INP2 (Homo sapiens): relations recorded in MSigDB transcription factor motif sets

TP53INP2 has its expression controlled by ATF2; ATF3; CREB1; E4F1; JUN; LEF1; NR1H3; POU2F1; REPIN1; RXRB; SP1; TAL1; TCF3; TCF4; TFAP4; XBP1; ZBTB18.